OMIM Gene-Disease Associations
Organism: Homo sapiens
Source: Harmonizome
Disease- or phenotype-causing gene mutations for heritable human diseases or phenotypes curated from biomedical publications

neuroblastoma with hirschsprung disease: PHOX2B
albinism, oculocutaneous, type v: OCA5
fragile x tremor/ataxia syndrome: FMR1
lenz-majewski hyperostotic dwarfism: PTDSS1
  Lenz-Majewski hyperostotic dwarfism is an extremely rare syndrome associating dwarfism, characteristic facial appearance, cutis laxa and progressive bone sclerosis. (Orphanet Rare Disease Ontology, Orphanet_2658)
right atrial isomerism: GDF1
  Right atrial isomerism is characterized by bilateral triangular, morphologically right atrial, appendages, both joining the atrial chamber along a broad front with internal terminal crest. (Human Phenotype Ontology, HP_0011536)
microcephalic osteodysplastic primordial dwarfism, type i: RNU4ATAC
parastremmatic dwarfism: TRPV4
  Parastremmatic dwarfism is a very rare chondrodysplasia characterized by severe dwarfism, kyphoscoliosis, stiffness of large joints and distortion of lower limbs. (Orphanet Rare Disease Ontology, Orphanet_2646)
laron dwarfism: GHR
renal tubular acidosis, proximal, with ocular abnormalities: SLC4A4
cortical dysplasia, complex, with other brain malformations 2: KIF5C
{inflammatory bowel disease 5}: IBD5
sarcoma, synovial: SS18
dihydropyrimidine dehydrogenase deficiency: DPYD
  A purine-pyrimidine metabolic disorder that is an autosomal recessive metabolic disorder in which there is absent or significantly decreased activity of dihydropyrimidine dehydrogenase, an enzyme involved in the metabolism of uracil and thymine. (Human Disease Ontology, DOID_14218)
spherocytosis, hereditary, type 5: EPB42
macular dystrophy, patterned, 1: PRPH2
adrenocortical insufficiency: NR5A1
corneal dystrophy, groenouw type i: TGFBI
  Type I granular corneal dystrophy (GCDI) is a rare form of stromal corneal dystrophy (see this term) characterized by multiple small deposits in the superficial central corneal stroma, and progressive visual impairment, which may sometimes be severe. (Orphanet Rare Disease Ontology, Orphanet_98962)
orthostatic intolerance: SLC6A2
autoinflammation, lipodystrophy, and dermatosis syndrome: PSMB8
muscular dystrophy, limb-girdle, type 2h: TRIM32
specific granule deficiency: CEBPE
cardiomyopathy, dilated, 1z: TNNC1
adrenomyeloneuropathy, adult: ABCD1
speech-language disorder-1: FOXP2
specific language impairment qtl, 2: SLI2
amelogenesis imperfecta, type iia2: MMP20
capillary malformation-arteriovenous malformation: RASA1
macular corneal dystrophy: CHST6
  A corneal dystrophy that is characterized by corneal haze, bilateral loss of vision, eventually necessitating corneal transplantation resulting from progressive punctate opacities in the cornea. (Human Disease Ontology, DOID_2565)
?periventricular nodular heterotopia 6: ERMARD
cardiomyopathy, dilated, 1y: TPM1
